# HCN channel complex

Organism: Drosophila melanogaster
Source: Gene Ontology annotations
Aspect: cellular component
Evidence codes: IBA biological aspect of ancestor

A cation ion channel with a preference for K+ over Na+ ions, which is activated by membrane hyperpolarization, and consists of a tetramer of HCN family members. Some members of this family (HCN1, HCN2 and HCN4) are also activated when cAMP binds to their cyclic nucleotide binding domain (CNBD). Channel complexes of this family play an important role in the control of pacemaker activity in the heart.

Genes annotated directly (1):
- Ih (I[[h]] channel): part of, IBA

Identifier: GO:0098855
Synonyms: K/Na hyperpolarization-activated cyclic nucleotide-gated channel complex; potassium/sodium hyperpolarization-activated cyclic nucleotide-gated channel complex
Parent terms: is a voltage-gated potassium channel complex
